Compound: phenylephrine
Species: Homo sapiens
Database: DSigDB
Evidence: approved drug, ChEMBL activity

Targets (1):
- DRD1 (dopamine receptor D1): Potency 1835.6 nM
